positive regulation of adenylate cyclase-inhibiting opioid receptor signaling pathway
Mus musculus, Gene Ontology annotations

Any process that activates or increases the frequency, rate or extent of adenylate cyclase-inhibiting opioid receptor signaling pathway.

Identifier: GO:1900731
Synonyms: up regulation of adenylate cyclase-inhibiting opioid receptor signaling pathway; upregulation of adenylate cyclase-inhibiting opioid receptor signaling pathway
Parent terms: is a regulation of adenylate cyclase-inhibiting opioid receptor signaling pathway; is a positive regulation of opioid receptor signaling pathway
Regulates: positively regulates adenylate cyclase-inhibiting opioid receptor signaling pathway
Aspect: biological process
Evidence codes: IEA electronic annotation; ISO sequence orthology

Genes annotated directly (1):
- Itgb3 (integrin beta 3): involved in, ISO; IEA
